# response to topologically incorrect protein

Organism: Homo sapiens
Source: Harmonizome dataset GO Biological Process Annotations
Set type: biological process
Association: gene-biological process associations from curated gene annotations
Measurement: association by literature curation

Any process that results in a change in state or activity of a cell or an organism (in terms of movement, secretion, enzyme production, gene expression, etc.) as a result of a protein that is not folded in its correct three-dimensional structure. (Gene Ontology, GO_0035966)

Genes (54):
HSPA2, HSPB3, HSP90AA1, TMEM129, HERPUD2, MANF, DNAJA1, FAF2, UBE2W, STT3B, DNAJC4, THBS1, ATXN3, FBXO6, EDEM2, STUB1, THBS4, CHAC1, ATXN3L, DNAJB1, HSPB7, DDIT3, DNAJB5, HSPA4, TMBIM6,
TOR1B, HSPE1, HSPA8, HSPA4L, CLU, UBE2J2, HSPB1, HSPH1, HDAC6, HERPUD1, DNAJB2, JKAMP, SERPINH1, ERP44, DNAJB4, HSPB2, HSPA1L, HSP90AB1, DERL1, F12, EDEM3, RHBDD1, MFN2, PRKN, UBXN4,
HSPD1, HSPA6, PACRG, CREBRF

Link: http://amigo.geneontology.org/amigo/term/GO:0035966
